cellular response to estradiol stimulus
Danio rerio, Gene Ontology annotations

Any process that results in a change in state or activity of a cell (in terms of movement, secretion, enzyme production, gene expression, etc.) as a result of stimulus by estradiol, a C18 steroid hormone hydroxylated at C3 and C17 that acts as a potent estrogen.

Identifier: GO:0071392
Synonyms: cellular response to E2 stimulus
Parent terms: is a response to estradiol; is a cellular response to lipid; is a cellular response to oxygen-containing compound
Aspect: biological process
Evidence codes: IBA biological aspect of ancestor; IDA direct assay; IEA electronic annotation; ISS sequence or structural similarity

Genes annotated directly (5):
- esr2a (estrogen receptor 2a): involved in, IEA
- esr2b (estrogen receptor 2b): involved in, IEA
- gper1 (G protein-coupled estrogen receptor 1): involved in, IDA PMID:19228597; IBA; IEA
- myod1 (myogenic differentiation 1): involved in, ISS
- sstr2a (somatostatin receptor 2a): involved in, IBA
